Alopecia Areata
Homo sapiens, Enrichr library GeDiPNet 2023

Set type: genes associated with a disease
Resource: http://gedipnet.bicnirrh.res.in/

Genes (33):
- ACOXL (acyl-CoA oxidase like)
- ATXN2 (ataxin 2)
- CLEC16A (C-type lectin domain containing 16A)
- CTLA4 (cytotoxic T-lymphocyte associated protein 4)
- CXCL10 (C-X-C motif chemokine ligand 10)
- CXCL9 (C-X-C motif chemokine ligand 9)
- CXCR3 (C-X-C motif chemokine receptor 3)
- ERBB3 (erb-b2 receptor tyrosine kinase 3)
- HR (HR lysine demethylase and nuclear receptor corepressor)
- IFNG-AS1 (IFNG regulatory antisense RNA 1)
- IKZF4 (IKAROS family zinc finger 4)
- IL13 (interleukin 13)
- IL2RA (interleukin 2 receptor subunit alpha)
- KDM5C (lysine demethylase 5C)
- LINC01254 (long independently transcribed non-coding RNA 1254)
- LPP (LIM domain containing preferred translocation partner in lipoma)
- MAGI3 (membrane associated guanylate kinase, WW and PDZ domain containing 3)
- MALRD1 (MAM and LDL receptor class A domain containing 1)
- MIR924HG (MIR924 host gene)
- PADI3 (peptidyl arginine deiminase 3)
- PRDX5 (peroxiredoxin 5)
- PTCSC2 (papillary thyroid carcinoma susceptibility candidate 2)
- PTPN22 (protein tyrosine phosphatase non-receptor type 22)
- RAET1L (retinoic acid early transcript 1L)
- RAET1M (retinoic acid early transcript 1M (pseudogene))
- SLC16A12 (solute carrier family 16 member 12)
- STX17 (syntaxin 17)
- TGM3 (transglutaminase 3)
- TH2LCRR (T helper type 2 locus control region associated RNA)
- TRPS1 (transcriptional repressor GATA binding 1)
- TSBP1 (testis expressed basic protein 1)
- TSBP1-AS1 (TSBP1 and BTNL2 antisense RNA 1)
- ULBP3 (UL16 binding protein 3)
